# GOBP_MITOCHONDRIAL_FUSION

Organism: Mus musculus
Source: MSigDB 2026.2.Mm, GO biological process

mitochondrial fusion

Members (41):
Yme1l1 Afg3l1 Bcl2a1d Dram1 Sirt3 Tfrc E130311K13Rik Mtfp1 Fam210a Usp30 Prkn Mcl1 Huwe1 Stoml2 Bak1 Bcl2a1a Fundc1 Nme3 Rcc1l Bnip3 Mief1 Msto1 Pld6 Dnm1l Oma1
Miga1 Gdap1 Mul1 Parl Thg1l Miga2 Mfn1 Mtch2 Adck1 Opa1 Mfn2 Chchd3 Bax Trabd Afg3l2 Vat1

Exact source: GO:0008053
